Phenotype: Social anxiety
Species: Homo sapiens
Database: Human Phenotype Ontology gene annotations
Description: Excessive fear of embarrassment, humiliation, or rejection when exposed to possible negative evaluation by others when engaged in a public performance or social interaction.
Identifier: HP:6000029
Parent terms: is a Anxiety

Genes with this phenotype in their diseases (1):
- RNU4-2 (RNA, U4 small nuclear 2): neurodevelopmental disorder with hypotonia, brain anomalies, distinctive facies, and absent language (OMIM:620851, 2/49)
